Organism: Rattus norvegicus
Source: Gene Ontology annotations
Aspect: cellular component
Evidence codes: IDA direct assay

Genes annotated directly (2):
- Cyfip1 (cytoplasmic FMR1 interacting protein 1): located in, IDA PMID:16260607
- Arpc2 (actin related protein 2/3 complex, subunit 2): located in, IDA PMID:18256280

Further genes annotated to more specific terms (1):
Arpc3

GO term: peripheral region of growth cone
The non-central region or periphery of the migrating motile tip of a growing nerve cell axon or dendrite.
Identifier: GO:0090725
Parent terms: is a cellular anatomical structure; part of growth cone
Child terms with annotated genes: growth cone leading edge (1)
